negative regulation of viral transcription (GO:0032897)
Homo sapiens, miEAA, GO Annotations indirect mature

microRNAs (229):
hsa-miR-93-5p, hsa-miR-34a-5p, hsa-miR-297, hsa-miR-3922-3p, hsa-miR-503-5p, hsa-miR-7-1-3p, hsa-miR-3659, hsa-miR-3529-5p, hsa-miR-1206, hsa-miR-605-3p, hsa-miR-24-3p, hsa-miR-6741-3p, hsa-miR-223-5p, hsa-miR-6833-3p, hsa-miR-6784-5p, hsa-miR-324-5p, hsa-miR-6793-5p, hsa-miR-485-5p, hsa-miR-140-3p, hsa-miR-7-5p, hsa-miR-221-5p, hsa-miR-3674, hsa-miR-27a-3p, hsa-miR-4493, hsa-miR-6870-5p,
hsa-miR-4438, hsa-miR-6873-3p, hsa-miR-6779-5p, hsa-miR-5011-5p, hsa-miR-4656, hsa-miR-17-3p, hsa-miR-223-3p, hsa-miR-146a-5p, hsa-miR-6778-3p, hsa-miR-6124, hsa-miR-4723-5p, hsa-miR-4650-5p, hsa-miR-548az-3p, hsa-miR-8073, hsa-miR-6799-5p, hsa-miR-124-5p, hsa-miR-7111-5p, hsa-miR-6077, hsa-miR-4481, hsa-miR-525-5p, hsa-miR-6856-3p, hsa-miR-100-3p, hsa-miR-6729-5p, hsa-miR-493-3p, hsa-miR-129-5p,
hsa-miR-6744-3p, hsa-miR-8065, hsa-miR-106b-5p, hsa-miR-4640-3p, hsa-miR-222-3p, hsa-miR-2467-5p, hsa-miR-3176, hsa-miR-5698, hsa-miR-4325, hsa-miR-5688, hsa-miR-569, hsa-miR-122b-3p, hsa-miR-5093, hsa-miR-574-5p, hsa-miR-4670-3p, hsa-miR-628-3p, hsa-miR-6504-3p, hsa-miR-149-3p, hsa-miR-346, hsa-miR-17-5p, hsa-miR-495-3p, hsa-miR-3679-5p, hsa-miR-4768-5p, hsa-miR-627-3p, hsa-miR-3924,
hsa-miR-218-5p, hsa-miR-1299, hsa-miR-29a-3p, hsa-miR-6790-5p, hsa-miR-4316, hsa-miR-567, hsa-miR-4654, hsa-miR-1238-5p, hsa-miR-21-3p, hsa-miR-4317, hsa-miR-4425, hsa-miR-593-5p, hsa-miR-20a-5p, hsa-miR-516b-5p, hsa-miR-942-5p, hsa-miR-4447, hsa-miR-1273h-5p, hsa-miR-6836-5p, hsa-miR-15b-3p, hsa-miR-183-5p, hsa-miR-6832-3p, hsa-miR-6780b-5p, hsa-miR-4525, hsa-miR-511-3p, hsa-miR-4261,
hsa-miR-16-5p, hsa-miR-6735-3p, hsa-miR-6836-3p, hsa-miR-4309, hsa-miR-4769-5p, hsa-miR-3198, hsa-miR-3188, hsa-miR-4649-5p, hsa-miR-4745-5p, hsa-miR-421, hsa-miR-7-2-3p, hsa-miR-190a-3p, hsa-miR-345-3p, hsa-miR-4638-5p, hsa-miR-92a-2-5p, hsa-miR-3975, hsa-miR-203a-3p, hsa-miR-4668-5p, hsa-miR-548m, hsa-miR-3192-5p, hsa-miR-6829-3p, hsa-miR-4725-3p, hsa-miR-6867-5p, hsa-miR-6733-5p, hsa-miR-6134,
hsa-miR-4782-5p, hsa-miR-9500, hsa-miR-15b-5p, hsa-miR-20b-5p, hsa-miR-9-5p, hsa-miR-324-3p, hsa-miR-30b-3p, hsa-miR-548e-3p, hsa-miR-3689a-3p, hsa-miR-4700-3p, hsa-miR-320a-3p, hsa-miR-6832-5p, hsa-miR-26b-5p, hsa-miR-379-5p, hsa-miR-1294, hsa-miR-6884-5p, hsa-miR-6888-5p, hsa-miR-3180-5p, hsa-miR-3177-5p, hsa-miR-6132, hsa-miR-5580-3p, hsa-miR-625-5p, hsa-miR-556-3p, hsa-miR-548ah-5p, hsa-miR-7151-3p,
hsa-miR-6883-5p, hsa-miR-548f-3p, hsa-miR-3153, hsa-miR-4757-5p, hsa-miR-3620-3p, hsa-miR-1252-3p, hsa-miR-1229-3p, hsa-miR-6878-3p, hsa-miR-6791-3p, hsa-miR-5582-3p, hsa-miR-5700, hsa-miR-548av-3p, hsa-miR-520h, hsa-miR-5010-5p, hsa-miR-519d-3p, hsa-miR-4666a-5p, hsa-miR-4472, hsa-miR-4650-3p, hsa-miR-3609, hsa-miR-4712-3p, hsa-miR-4665-5p, hsa-miR-3152-5p, hsa-miR-126-5p, hsa-miR-759, hsa-miR-128-3p,
hsa-miR-6739-5p, hsa-miR-6853-3p, hsa-miR-129-1-3p, hsa-miR-203a-5p, hsa-miR-182-5p, hsa-miR-4763-3p, hsa-miR-8085, hsa-miR-4446-3p, hsa-miR-4795-3p, hsa-miR-1185-5p, hsa-miR-4658, hsa-miR-586, hsa-miR-1207-5p, hsa-miR-1260b, hsa-miR-6731-5p, hsa-miR-520g-3p, hsa-miR-4697-3p, hsa-miR-450a-1-3p, hsa-miR-466, hsa-miR-4255, hsa-miR-4451, hsa-miR-4728-5p, hsa-miR-3689c, hsa-miR-3605-5p, hsa-miR-3689b-3p,
hsa-miR-4524a-3p, hsa-miR-155-5p, hsa-miR-548ar-3p, hsa-miR-129-2-3p, hsa-miR-2110, hsa-miR-6785-5p, hsa-miR-3175, hsa-miR-1277-5p, hsa-miR-4758-5p, hsa-miR-7106-5p, hsa-miR-137-3p, hsa-miR-513a-5p, hsa-miR-1275, hsa-miR-27b-3p, hsa-miR-4271, hsa-miR-6870-3p, hsa-miR-656-5p, hsa-miR-552-3p, hsa-miR-6721-5p, hsa-miR-548a-3p, hsa-miR-486-3p, hsa-miR-6798-5p, hsa-miR-5706, hsa-miR-876-3p, hsa-miR-6126,
hsa-miR-520a-5p, hsa-miR-659-3p, hsa-miR-6780a-5p, hsa-miR-493-5p
